Disease: IMMUNE DYSREGULATION, AUTOIMMUNITY, AND AUTOINFLAMMATION
Species: Rattus norvegicus
Database: Rat Genome Database disease ontology annotations
Description: This disease is an immunologic disorder characterized by anemia and thrombocytopenia associated with circulating autoantibodies, positive Coombs test, and increased levels of proinflammatory cytokines due to constitutive activation of immune-related signaling pathways.
Identifier: DOID:9007944
Synonyms: ACTIVATING PLCG1 VARIANT-ASSOCIATED SYNDROME; APLS; IDAA
Parent terms: is a autoimmune disease; is a Hereditary Autoinflammatory Diseases
Evidence codes: ISO sequence orthology

Genes annotated directly (2):
- Plcg1 (phospholipase C, gamma 1): ISO from OMIM; ISO from ClinVar PMID:25741868
- Stxbp3 (syntaxin binding protein 3): ISO from ClinVar PMID:25741868
